Gene set: OSM
Species: Homo sapiens
Database: Harmonizome dataset Pathway Commons Protein-Protein Interactions
Description: oncostatin M. Oncostatin M is a member of a cytokine family that includes leukemia-inhibitory factor, granulocyte colony-stimulating factor, and interleukin 6. This gene encodes a growth regulator which inhibits the proliferation of a number of tumor cell lines. It regulates cytokine production, including IL-6, G-CSF and GM-CSF from endothelial cells. [provided by RefSeq, Jul 2008] (NCBI Entrez Gene Database, 5008)
Link: http://www.ncbi.nlm.nih.gov/gene/5008
Set type: interacting protein
Association: protein-protein associations from low-throughput or high-throughput protein-protein interaction data
Measurement: association by data aggregation

Genes (12):
APP, COL4A1, COL4A2, COL4A3, COL4A4, COL4A5, COL4A6, IL6, IL6ST, LIFR, OSMR, TNNT1
